Synaptic term: synaptic vesicle to endosome fusion
Species: Homo sapiens
Database: SynGO expert annotations, shown on human orthologs
Identifier: GO:0016189
Parent terms: under synaptic vesicle endosomal processing

Genes annotated directly (5):
- STX6 (syntaxin 6): (Intact tissue, Non-neuronal tissue, Over-expression, Microscopy, Optical physiology, Biochemical fractionation) PMID 17004320
- VAMP4 (vesicle associated membrane protein 4): (Intact tissue, Non-neuronal tissue, Over-expression, Optical physiology) PMID 17004320; (Intact tissue, Non-neuronal tissue, Over-expression, Microscopy, Optical physiology, Biochemical fractionation) PMID 17004320; (Cultured neurons, Genetic transformation, RNAi / shRNA, Antibody, Electron Microscopy, Wide-field fluorescence, Optical physiology, Western blot, Biochemical fractionation) PMID 26607000
- STX12 (syntaxin 12): (Intact tissue, Non-neuronal tissue, Over-expression, Microscopy, Optical physiology, Biochemical fractionation) PMID 17004320
- VTI1A (vesicle transport through interaction with t-SNAREs 1A): (Intact tissue, Non-neuronal tissue, Over-expression, Microscopy, Optical physiology, Biochemical fractionation) PMID 17004320
- STX7 (syntaxin 7): (Cultured neurons, Genetic transformation, Antibody, Over-expression, Microscopy, pHluorin assay) PMID 34408265
